Compound: BETAHISTINE
Species: Homo sapiens
Database: Probes & Drugs

Targets (5):
- ALDH1A1 (aldehyde dehydrogenase 1 family member A1): biochemical pActivity 4.4
- HRH3 (histamine receptor H3): antagonist; biochemical pActivity 4.96; drug target
- HRH1 (histamine receptor H1): agonist; drug target
- LMNA (lamin A/C): biochemical pActivity 7.35
- ALOX15 (arachidonate 15-lipoxygenase): biochemical pActivity 4.4
